Organism: Homo sapiens
Source: Human Protein Atlas

Genes (526):
- DLX4: (group enriched, 29.8 nCPM)
- TMEM150A: (cell type enhanced, 61.4 nCPM)
- CHST14: (cell type enhanced, 44.0 nCPM)
- NR2C2AP: (cell type enhanced, 47.5 nCPM)
- BSG: (cell type enhanced, 1316.3 nCPM)
- TIMM13: (cell type enhanced, 533.1 nCPM)
- CDC6 (cell division cycle 6): (cell type enhanced, 36.0 nCPM)
- XAGE2: (group enriched, 1889.9 nCPM)
- CARD18: (cell type enhanced, 73.4 nCPM)
- GGH: (cell type enhanced, 251.5 nCPM)
- INHA: (cell type enhanced, 39.3 nCPM)
- CKMT1A: (cell type enhanced, 45.3 nCPM)
- TRIML2: (cell type enhanced, 24.2 nCPM)
- TRAPPC1 (trafficking protein particle complex subunit 1): (cell type enhanced, 254.8 nCPM)
- RTN2: (cell type enhanced, 125.8 nCPM)
- RNASEH2A: (cell type enhanced, 9.3 nCPM)
- SIGLEC6: (group enriched, 227.7 nCPM)
- CDH5: (cell type enhanced, 47.0 nCPM)
- SCARA3: (cell type enhanced, 66.1 nCPM)
- GATA2: (cell type enhanced, 162.3 nCPM)
- MRPL44: (cell type enhanced, 104.0 nCPM)
- SMIM43: (cell type enhanced, 4.5 nCPM)
- MSX2: (cell type enhanced, 116.0 nCPM)
- TIMP3: (cell type enhanced, 1643.2 nCPM)
- SPINT1: (cell type enhanced, 977.6 nCPM)
- TUSC3: (cell type enhanced, 510.0 nCPM)
- SERTAD3: (cell type enhanced, 122.5 nCPM)
- MGST3: (cell type enhanced, 1617.4 nCPM)
- RPS16: (cell type enhanced, 6609.1 nCPM)
- B4GALT3: (cell type enhanced, 67.7 nCPM)
- ANXA8: (cell type enhanced, 36.4 nCPM)
- APELA: (cell type enhanced, 25.5 nCPM)
- HAUS1: (cell type enhanced, 107.8 nCPM)
- BIRC5 (baculoviral IAP repeat containing 5): (cell type enhanced, 140.7 nCPM)
- EMG1: (cell type enhanced, 73.0 nCPM)
- ECH1: (cell type enhanced, 332.5 nCPM)
- SLC2A1: (cell type enhanced, 755.2 nCPM)
- ORC6: (cell type enhanced, 53.2 nCPM)
- TCEAL8: (cell type enhanced, 274.0 nCPM)
- ATP6V1B1: (cell type enhanced, 24.1 nCPM)
- TDRP: (cell type enhanced, 229.7 nCPM)
- KRT8: (cell type enhanced, 5080.1 nCPM)
- SNRPB: (cell type enhanced, 608.6 nCPM)
- SNRPE: (cell type enhanced, 652.8 nCPM)
- GPR87 (G protein-coupled receptor 87): (cell type enhanced, 100.0 nCPM)
- FAM110A: (cell type enhanced, 58.3 nCPM)
- MORC4: (cell type enhanced, 248.0 nCPM)
- PEG10: (cell type enhanced, 1309.9 nCPM)
- CALHM4: (cell type enhanced, 20.1 nCPM)
- TRMT112: (cell type enhanced, 648.8 nCPM)
- HEXB: (cell type enhanced, 367.1 nCPM)
- MYORG: (cell type enhanced, 31.9 nCPM)
- PSMB1: (cell type enhanced, 913.9 nCPM)
- ANXA5 (annexin A5): (cell type enhanced, 1188.4 nCPM)
- TOMM34: (cell type enhanced, 95.1 nCPM)
- EXTL2: (cell type enhanced, 158.2 nCPM)
- KIF20A: (cell type enhanced, 15.1 nCPM)
- DDOST (dolichyl-diphosphooligosaccharide--protein glycosyltransferase non-catalytic subunit): (cell type enhanced, 367.7 nCPM)
- CACYBP: (cell type enhanced, 352.1 nCPM)
- SLC29A1: (cell type enhanced, 214.7 nCPM)
- PTGES: (cell type enhanced, 326.9 nCPM)
- OR2T8: (cell type enhanced, 1.8 nCPM)
- ZNF114: (cell type enhanced, 14.9 nCPM)
- SNX2: (cell type enhanced, 379.7 nCPM)
- PCOLCE2 (procollagen C-endopeptidase enhancer 2): (cell type enhanced, 117.8 nCPM)
- TRIM60: (cell type enhanced, 8.6 nCPM)
- MCM5: (cell type enhanced, 147.3 nCPM)
- VWA1: (cell type enhanced, 231.8 nCPM)
- KMT5C: (cell type enhanced, 48.1 nCPM)
- SLC44A2: (cell type enhanced, 269.7 nCPM)
- CENPVL3: (cell type enhanced, 1.1 nCPM)
- MCM2: (cell type enhanced, 58.6 nCPM)
- MRPL10: (cell type enhanced, 98.9 nCPM)
- LYPLA2: (cell type enhanced, 79.8 nCPM)
- CCR7: (cell type enhanced, 143.2 nCPM)
- ZSCAN10: (cell type enhanced, 2.2 nCPM)
- PARP1: (cell type enhanced, 329.2 nCPM)
- PACSIN3: (cell type enhanced, 62.7 nCPM)
- CDCA4: (cell type enhanced, 138.6 nCPM)
- HIC2: (cell type enhanced, 47.3 nCPM)
- HNRNPA1L3: (cell type enhanced, 87.3 nCPM)
- HSPA2: (cell type enhanced, 163.3 nCPM)
- PLK1: (cell type enhanced, 51.4 nCPM)
- CDC20: (cell type enhanced, 119.5 nCPM)
- VIT (vitrin): (cell type enhanced, 53.1 nCPM)
- BMP7: (cell type enhanced, 122.7 nCPM)
- TK1: (cell type enhanced, 185.6 nCPM)
- TYMS: (cell type enhanced, 143.6 nCPM)
- ATP1A4: (cell type enhanced, 30.8 nCPM)
- CTSL: (cell type enhanced, 1229.4 nCPM)
- EFEMP1: (cell type enhanced, 660.3 nCPM)
- OR52E5 (olfactory receptor family 52 subfamily E member 5): (cell type enhanced, 2.1 nCPM)
- WNT7A (Wnt family member 7A): (cell type enhanced, 76.6 nCPM)
- FN3KRP: (cell type enhanced, 95.1 nCPM)
- PPP1CA: (cell type enhanced, 409.0 nCPM)
- ZNF823: (cell type enhanced, 88.1 nCPM)
- LSR: (cell type enhanced, 222.8 nCPM)
- SHOX: (cell type enhanced, 2.6 nCPM)
- SEMA6D (semaphorin 6D): (cell type enhanced, 242.8 nCPM)
- FN1: (cell type enhanced, 1440.3 nCPM)
- DDA1: (cell type enhanced, 202.1 nCPM)
- USP43: (cell type enhanced, 130.1 nCPM)
- SERPINB7: (cell type enhanced, 28.4 nCPM)
- DCTPP1: (cell type enhanced, 155.8 nCPM)
- SUV39H1: (cell type enhanced, 13.9 nCPM)
- DSN1: (cell type enhanced, 72.6 nCPM)
- PRMT1: (cell type enhanced, 284.7 nCPM)
- RPIA: (cell type enhanced, 251.1 nCPM)
- ADRB1: (cell type enhanced, 57.1 nCPM)
- CLIC3: (cell type enhanced, 1166.3 nCPM)
- IGF2: (cell type enhanced, 149.7 nCPM)
- POTEF: (cell type enhanced, 3.9 nCPM)
- MESD: (cell type enhanced, 345.3 nCPM)
- AURKA: (cell type enhanced, 57.4 nCPM)
- MCM3: (cell type enhanced, 124.1 nCPM)
- P2RY6 (pyrimidinergic receptor P2Y6): (cell type enhanced, 135.9 nCPM)
- AP1S1 (adaptor related protein complex 1 subunit sigma 1): (cell type enhanced, 205.5 nCPM)
- ATIC (5-aminoimidazole-4-carboxamide ribonucleotide formyltransferase/IMP cyclohydrolase): (cell type enhanced, 238.8 nCPM)
- PRELID1: (cell type enhanced, 705.6 nCPM)
- CDCA7: (cell type enhanced, 52.0 nCPM)
- VPS25: (cell type enhanced, 162.5 nCPM)
- CENPN: (cell type enhanced, 90.2 nCPM)
- TUBA1B: (cell type enhanced, 1655.8 nCPM)
- HPDL: (cell type enhanced, 34.4 nCPM)
- DACT2: (cell type enhanced, 40.9 nCPM)
- SYNE4: (cell type enhanced, 40.1 nCPM)
- SOX14: (cell type enhanced, 6.1 nCPM)
- CDK1: (cell type enhanced, 143.4 nCPM)
- BEX3: (cell type enhanced, 1467.4 nCPM)
- RRP7A: (cell type enhanced, 149.3 nCPM)
- BLOC1S4: (cell type enhanced, 96.2 nCPM)
- CHTF18: (cell type enhanced, 21.3 nCPM)
- ARL6IP6: (cell type enhanced, 234.4 nCPM)
- POC1A: (cell type enhanced, 33.9 nCPM)
- SMPDL3A: (cell type enhanced, 166.2 nCPM)
- CCNB1: (cell type enhanced, 300.4 nCPM)
- THOC6: (cell type enhanced, 152.4 nCPM)
- TARBP2: (cell type enhanced, 55.0 nCPM)
- NRK: (cell type enhanced, 133.4 nCPM)
- RPUSD1: (cell type enhanced, 30.4 nCPM)
- WDR18: (cell type enhanced, 126.3 nCPM)
- VGLL1 (vestigial like family member 1): (group enriched, 1156.8 nCPM)
- SLC12A9: (cell type enhanced, 75.9 nCPM)
- ECHDC3: (cell type enhanced, 84.7 nCPM)
- HMMR: (cell type enhanced, 57.5 nCPM)
- IGDCC3: (cell type enhanced, 39.3 nCPM)
- TFAP2C: (cell type enhanced, 124.6 nCPM)
- DTYMK: (cell type enhanced, 128.1 nCPM)
- PCNA: (cell type enhanced, 238.2 nCPM)
- CCNDBP1: (cell type enhanced, 304.9 nCPM)
- MYBL2 (MYB proto-oncogene like 2): (cell type enhanced, 37.1 nCPM)
- KIF23: (cell type enhanced, 52.5 nCPM)
- KRT19: (cell type enhanced, 4269.9 nCPM)
- CAPN6: (cell type enhanced, 190.8 nCPM)
- MRPL11: (cell type enhanced, 219.0 nCPM)
- HMG20B (high mobility group 20B): (cell type enhanced, 190.3 nCPM)
- CKS1B: (cell type enhanced, 265.9 nCPM)
- UBE2T: (cell type enhanced, 115.0 nCPM)
- LSM7: (cell type enhanced, 472.4 nCPM)
- ZWINT: (cell type enhanced, 106.8 nCPM)
- SEMA4C: (cell type enhanced, 69.7 nCPM)
- DPPA4: (cell type enhanced, 18.1 nCPM)
- GPR143: (cell type enhanced, 44.8 nCPM)
- MBNL3: (cell type enhanced, 238.1 nCPM)
- CASTOR1: (cell type enhanced, 47.0 nCPM)
- ANXA3: (cell type enhanced, 329.8 nCPM)
- POLR2E: (cell type enhanced, 321.0 nCPM)
- VSTM5: (cell type enhanced, 18.3 nCPM)
- DIAPH3: (cell type enhanced, 152.9 nCPM)
- CYP2J2: (cell type enhanced, 117.6 nCPM)
- HMGB2: (cell type enhanced, 700.1 nCPM)
- NAA11: (cell type enhanced, 35.6 nCPM)
- C7orf33: (cell type enhanced, 6.1 nCPM)
- GATA3: (cell type enhanced, 830.6 nCPM)
- TIMM8A: (cell type enhanced, 60.2 nCPM)
- PSMA3: (cell type enhanced, 426.7 nCPM)
- MDFI: (cell type enhanced, 184.9 nCPM)
- SLC29A3: (cell type enhanced, 57.0 nCPM)
- NCAPG: (cell type enhanced, 26.9 nCPM)
- KANK4: (cell type enhanced, 92.1 nCPM)
- HMGB3: (cell type enhanced, 938.0 nCPM)
- CITED2 (Cbp/p300 interacting transactivator with ED-rich tail 2): (cell type enhanced, 414.0 nCPM)
- ADAMTSL4: (cell type enhanced, 119.4 nCPM)
- HNRNPA0 (heterogeneous nuclear ribonucleoprotein A0): (cell type enhanced, 472.7 nCPM)
- IGFL2: (cell type enhanced, 4.7 nCPM)
- CSRP2: (cell type enhanced, 217.1 nCPM)
- PAXX: (cell type enhanced, 204.3 nCPM)
- BATF3: (cell type enhanced, 15.4 nCPM)
- KDF1: (cell type enhanced, 36.4 nCPM)
- GBP1: (cell type enhanced, 145.1 nCPM)
- GGCT (gamma-glutamylcyclotransferase): (cell type enhanced, 357.3 nCPM)
- RPS2: (cell type enhanced, 13210.2 nCPM)
- PKP3: (cell type enhanced, 167.2 nCPM)
- APEX2 (apurinic/apyrimidinic endodeoxyribonuclease 2): (cell type enhanced, 59.5 nCPM)
- PAICS (phosphoribosylaminoimidazole carboxylase and phosphoribosylaminoimidazolesuccinocarboxamide synthase): (cell type enhanced, 204.2 nCPM)
- C1QBP: (cell type enhanced, 544.9 nCPM)
- MEST: (group enriched, 727.0 nCPM)
- RTL8B: (cell type enhanced, 76.2 nCPM)
- MRPL37 (mitochondrial ribosomal protein L37): (cell type enhanced, 173.5 nCPM)
- MRPS28: (cell type enhanced, 68.7 nCPM)
- RANBP1: (cell type enhanced, 719.0 nCPM)
- PFN1: (cell type enhanced, 3040.8 nCPM)
- ZNF726: (cell type enhanced, 16.7 nCPM)
- IGF2BP3: (cell type enhanced, 213.1 nCPM)
- NUSAP1: (cell type enhanced, 5.2 nCPM)
- PSRC1: (cell type enhanced, 30.1 nCPM)
- YDJC: (cell type enhanced, 70.4 nCPM)
- CDK2 (cyclin dependent kinase 2): (group enriched, 145.1 nCPM)
- PRDX3 (peroxiredoxin 3): (cell type enhanced, 346.7 nCPM)
- SNRPD1: (cell type enhanced, 638.3 nCPM)
- CCNA2: (cell type enhanced, 91.5 nCPM)
- ADGRG1: (cell type enhanced, 201.2 nCPM)
- PKMYT1: (cell type enhanced, 32.8 nCPM)
- UBE2C: (cell type enhanced, 260.1 nCPM)
- TINAGL1: (group enriched, 1096.0 nCPM)
- EXO1: (cell type enhanced, 26.5 nCPM)
- DLX6: (cell type enhanced, 44.9 nCPM)
- AURKB: (cell type enhanced, 77.2 nCPM)
- PHB2: (cell type enhanced, 337.7 nCPM)
- SLC39A1: (cell type enhanced, 59.7 nCPM)
- FLT1: (cell type enhanced, 449.7 nCPM)
- CCDC81 (coiled-coil domain containing 81): (cell type enhanced, 46.2 nCPM)
- DTL: (cell type enhanced, 42.6 nCPM)
- OPN3: (cell type enhanced, 142.3 nCPM)
- IRX4: (cell type enhanced, 13.1 nCPM)
- H2AZ1: (cell type enhanced, 1125.0 nCPM)
- DPP4: (cell type enhanced, 186.2 nCPM)
- EFNA1: (cell type enhanced, 583.3 nCPM)
- E2F4 (E2F transcription factor 4): (cell type enhanced, 129.1 nCPM)
- NPM1: (cell type enhanced, 1912.1 nCPM)
- MYO7A: (cell type enhanced, 39.8 nCPM)
- PHF5A (PHD finger protein 5A): (cell type enhanced, 119.6 nCPM)
- NPM3: (cell type enhanced, 124.0 nCPM)
- EBI3: (cell type enhanced, 81.8 nCPM)
- LRATD1: (cell type enhanced, 120.3 nCPM)
- HAUS8: (cell type enhanced, 44.3 nCPM)
- IGF2BP1: (cell type enhanced, 29.2 nCPM)
- GAPDH: (cell type enhanced, 8315.6 nCPM)
- OXGR1: (cell type enhanced, 15.8 nCPM)
- FOLR1: (cell type enhanced, 547.4 nCPM)
- LSM4: (cell type enhanced, 454.9 nCPM)
- MB21D2: (cell type enhanced, 179.6 nCPM)
- ADAM8: (cell type enhanced, 37.8 nCPM)
- PKIB: (cell type enhanced, 626.6 nCPM)
- SMAGP: (cell type enhanced, 561.4 nCPM)
- NRN1L: (cell type enhanced, 1.0 nCPM)
- MCM10: (cell type enhanced, 27.3 nCPM)
- MAGEA8: (group enriched, 62.8 nCPM)
- ANXA2: (cell type enhanced, 2842.7 nCPM)
- MMP14: (cell type enhanced, 127.8 nCPM)
- LRPAP1: (cell type enhanced, 528.0 nCPM)
- MRPL9: (cell type enhanced, 129.0 nCPM)
- USP27X: (cell type enhanced, 27.0 nCPM)
- PNCK: (cell type enhanced, 76.3 nCPM)
- SNRPG: (cell type enhanced, 786.3 nCPM)
- CENPH: (cell type enhanced, 61.3 nCPM)
- DUSP9: (group enriched, 545.5 nCPM)
- DLX5: (group enriched, 196.0 nCPM)
- CDO1: (group enriched, 262.5 nCPM)
- ZFP42: (group enriched, 36.8 nCPM)
- CLEC1A: (cell type enhanced, 76.3 nCPM)
- CCDC51 (coiled-coil domain containing 51): (cell type enhanced, 54.2 nCPM)
- WNT6: (cell type enhanced, 29.2 nCPM)
- SMS: (cell type enhanced, 721.7 nCPM)
- PHLDA2: (cell type enhanced, 1276.8 nCPM)
- RNF26: (cell type enhanced, 60.4 nCPM)
- GPX8: (cell type enhanced, 94.4 nCPM)
- SKA3: (cell type enhanced, 20.6 nCPM)
- KCNG1: (cell type enhanced, 22.5 nCPM)
- TINCR: (cell type enhanced, 225.8 nCPM)
- GSDME: (cell type enhanced, 123.7 nCPM)
- ISM2: (cell type enhanced, 494.0 nCPM)
- SLC6A4: (cell type enhanced, 71.7 nCPM)
- NLE1: (cell type enhanced, 23.9 nCPM)
- KIFC1: (cell type enhanced, 16.8 nCPM)
- RAD51: (cell type enhanced, 61.4 nCPM)
- PSMA4: (cell type enhanced, 538.5 nCPM)
- FBN2: (cell type enhanced, 435.8 nCPM)
- PAK6: (cell type enhanced, 35.8 nCPM)
- ATP5F1A: (cell type enhanced, 803.6 nCPM)
- GDPD2: (cell type enhanced, 17.0 nCPM)
- FKBP4: (cell type enhanced, 230.3 nCPM)
- GTSE1: (cell type enhanced, 33.8 nCPM)
- SNAI1: (cell type enhanced, 34.1 nCPM)
- TMEM69: (cell type enhanced, 71.6 nCPM)
- PLIN2 (perilipin 2): (cell type enhanced, 629.9 nCPM)
- PRPF19: (cell type enhanced, 122.5 nCPM)
- PKD1L2 (polycystin 1 like 2 (gene/pseudogene)): (cell type enhanced, 39.8 nCPM)
- SLC35B4: (cell type enhanced, 93.1 nCPM)
- SLC38A9: (cell type enhanced, 411.1 nCPM)
- GM2A: (cell type enhanced, 97.3 nCPM)
- BCAP31: (cell type enhanced, 475.6 nCPM)
- FAM89A (family with sequence similarity 89 member A): (cell type enhanced, 153.8 nCPM)
- B3GNT3: (cell type enhanced, 51.1 nCPM)
- DEPDC1: (cell type enhanced, 32.4 nCPM)
- ENO1: (cell type enhanced, 2045.2 nCPM)
- PLEKHF1: (cell type enhanced, 49.2 nCPM)
- TEAD4: (cell type enhanced, 81.2 nCPM)
- FAM120AOS: (cell type enhanced, 217.2 nCPM)
- RBM42: (cell type enhanced, 180.7 nCPM)
- ZNF488: (cell type enhanced, 7.1 nCPM)
- TOMM40: (cell type enhanced, 172.4 nCPM)
- CCN1: (cell type enhanced, 878.5 nCPM)
- SHMT2 (serine hydroxymethyltransferase 2): (cell type enhanced, 72.8 nCPM)
- KRT7: (cell type enhanced, 2713.5 nCPM)
- SP6: (cell type enhanced, 34.6 nCPM)
- XRCC2 (X-ray repair cross complementing 2): (cell type enhanced, 23.3 nCPM)
- GPR146: (cell type enhanced, 51.1 nCPM)
- CHPF: (cell type enhanced, 161.6 nCPM)
- CYB5R1: (cell type enhanced, 348.3 nCPM)
- ZNF367: (cell type enhanced, 41.2 nCPM)
- RUMY3: (cell type enhanced, 3.2 nCPM)
- MRPL15: (cell type enhanced, 203.5 nCPM)
- REEP4: (cell type enhanced, 66.4 nCPM)
- SLC27A2: (cell type enhanced, 117.3 nCPM)
- VGLL3 (vestigial like family member 3): (cell type enhanced, 195.3 nCPM)
- FASTKD4: (cell type enhanced, 94.3 nCPM)
- PRSS16: (cell type enhanced, 39.2 nCPM)
- HSD3B1: (cell type enhanced, 142.3 nCPM)
- ADAMTS1: (cell type enhanced, 187.0 nCPM)
- MRPS2: (cell type enhanced, 109.4 nCPM)
- RPL4: (cell type enhanced, 3127.0 nCPM)
- RPL27A: (cell type enhanced, 7075.7 nCPM)
- NKAIN4: (cell type enhanced, 22.2 nCPM)
- RIPPLY3: (cell type enhanced, 2.5 nCPM)
- RAC3: (cell type enhanced, 45.6 nCPM)
- SLC5A6: (cell type enhanced, 172.5 nCPM)
- MRFAP1: (cell type enhanced, 525.7 nCPM)
- BRIX1: (cell type enhanced, 169.0 nCPM)
- GRAMD2A: (cell type enhanced, 131.2 nCPM)
- TPI1: (cell type enhanced, 1772.3 nCPM)
- TFAP2A (transcription factor AP-2 alpha): (cell type enhanced, 324.0 nCPM)
- OR56A3: (cell type enhanced, 2.1 nCPM)
- CXCR6: (cell type enhanced, 38.3 nCPM)
- ISYNA1: (cell type enhanced, 793.1 nCPM)
- FADD (Fas associated via death domain): (cell type enhanced, 62.4 nCPM)
- ARID3A: (cell type enhanced, 352.7 nCPM)
- P2RX4: (cell type enhanced, 201.3 nCPM)
- BEX4: (cell type enhanced, 328.5 nCPM)
- SLC27A6: (cell type enhanced, 139.7 nCPM)
- AXIN2: (cell type enhanced, 42.1 nCPM)
- RPLP0: (cell type enhanced, 5561.6 nCPM)
- BIRC7: (cell type enhanced, 88.9 nCPM)
- APMAP: (cell type enhanced, 243.3 nCPM)
- TEDC2: (cell type enhanced, 14.2 nCPM)
- PPP4C: (cell type enhanced, 366.7 nCPM)
- KCNN4: (cell type enhanced, 159.9 nCPM)
- SNRPA1: (cell type enhanced, 174.4 nCPM)
- MRPL4: (cell type enhanced, 182.4 nCPM)
- SLC19A1: (cell type enhanced, 81.9 nCPM)
- AKR1B1: (cell type enhanced, 1520.7 nCPM)
- TRIAP1: (cell type enhanced, 161.8 nCPM)
- RPSA: (cell type enhanced, 4135.2 nCPM)
- IDH2: (cell type enhanced, 573.0 nCPM)
- MMP19: (cell type enhanced, 70.8 nCPM)
- TRIM71: (cell type enhanced, 13.4 nCPM)
- FOXO4: (group enriched, 201.6 nCPM)
- CDCA5: (cell type enhanced, 45.4 nCPM)
- APOBEC3H: (cell type enhanced, 6.5 nCPM)
- ZFYVE19: (cell type enhanced, 76.4 nCPM)
- SLC29A2: (cell type enhanced, 41.2 nCPM)
- NEK6: (cell type enhanced, 156.8 nCPM)
- BZW2: (cell type enhanced, 495.6 nCPM)
- TENM3: (cell type enhanced, 1233.6 nCPM)
- CKS2: (cell type enhanced, 346.0 nCPM)
- NUTF2: (cell type enhanced, 381.7 nCPM)
- CYP11A1: (cell type enhanced, 43.9 nCPM)
- GLDC: (cell type enhanced, 119.3 nCPM)
- PSMB6: (cell type enhanced, 568.0 nCPM)
- HMGN3: (cell type enhanced, 882.2 nCPM)
- RFC2: (cell type enhanced, 96.7 nCPM)
- PRSS12: (cell type enhanced, 101.7 nCPM)
- PRC1: (cell type enhanced, 30.4 nCPM)
- MAD2L1: (cell type enhanced, 103.1 nCPM)
- RPS6KA4: (cell type enhanced, 87.7 nCPM)
- CKMT1B: (cell type enhanced, 61.6 nCPM)
- SGO1: (cell type enhanced, 35.0 nCPM)
- FOXI3 (forkhead box I3): (cell type enhanced, 3.1 nCPM)
- SERPINB9: (cell type enhanced, 281.1 nCPM)
- RAD1: (cell type enhanced, 92.1 nCPM)
- GJA5: (group enriched, 210.4 nCPM)
- C1orf174: (cell type enhanced, 74.5 nCPM)
- CDT1: (cell type enhanced, 82.8 nCPM)
- CPVL: (cell type enhanced, 337.2 nCPM)
- SLC19A3: (cell type enhanced, 72.1 nCPM)
- SMYD2: (cell type enhanced, 207.4 nCPM)
- BCAM: (cell type enhanced, 407.4 nCPM)
- MRGPRX1: (group enriched, 2.2 nCPM)
- TOMM22: (cell type enhanced, 255.3 nCPM)
- TMEM109: (cell type enhanced, 126.4 nCPM)
- SMUG1: (cell type enhanced, 110.3 nCPM)
- ECI2 (enoyl-CoA delta isomerase 2): (cell type enhanced, 205.9 nCPM)
- TGIF1: (cell type enhanced, 294.9 nCPM)
- STOML2: (cell type enhanced, 301.4 nCPM)
- IFI6: (group enriched, 2580.1 nCPM)
- FHL2: (cell type enhanced, 601.0 nCPM)
- PSMB5: (cell type enhanced, 470.7 nCPM)
- HYAL4: (cell type enhanced, 15.8 nCPM)
- OLR1: (group enriched, 288.4 nCPM)
- RPS4Y1: (cell type enhanced, 663.1 nCPM)
- RFC4: (cell type enhanced, 57.0 nCPM)
- ALDH7A1: (cell type enhanced, 388.0 nCPM)
- RCE1: (cell type enhanced, 65.8 nCPM)
- NHP2: (cell type enhanced, 379.0 nCPM)
- PRSS8: (cell type enhanced, 313.1 nCPM)
- TGM2: (cell type enhanced, 293.4 nCPM)
- ERVMER34-1: (group enriched, 143.1 nCPM)
- GPX3: (cell type enhanced, 1456.0 nCPM)
- PSMB2: (cell type enhanced, 450.1 nCPM)
- SERPINE1: (cell type enhanced, 468.3 nCPM)
- DNMT1: (cell type enhanced, 391.2 nCPM)
- ERVH48-1: (group enriched, 206.7 nCPM)
- C1orf115: (cell type enhanced, 88.9 nCPM)
- NLRP2: (cell type enhanced, 26.3 nCPM)
- CNPY2: (cell type enhanced, 213.1 nCPM)
- SKP2: (cell type enhanced, 236.4 nCPM)
- RAD51AP1: (cell type enhanced, 36.4 nCPM)
- CDK7: (cell type enhanced, 171.8 nCPM)
- SLC16A3: (cell type enhanced, 355.8 nCPM)
- FANCE (FA complementation group E): (cell type enhanced, 28.8 nCPM)
- CTSV: (cell type enhanced, 216.2 nCPM)
- CDCA8: (cell type enhanced, 29.9 nCPM)
- DDX28: (cell type enhanced, 24.7 nCPM)
- PPIL1: (cell type enhanced, 81.9 nCPM)
- PTN: (cell type enhanced, 433.0 nCPM)
- NUP37: (cell type enhanced, 108.1 nCPM)
- SIGMAR1: (cell type enhanced, 84.0 nCPM)
- RGPD1: (cell type enhanced, 26.5 nCPM)
- XAGE3 (X antigen family member 3): (group enriched, 3156.6 nCPM)
- MORF4L2: (cell type enhanced, 947.0 nCPM)
- ATP6V1C2: (cell type enhanced, 157.6 nCPM)
- CSF2RA: (cell type enhanced, 410.4 nCPM)
- TMED9: (cell type enhanced, 637.3 nCPM)
- LSM3: (cell type enhanced, 469.7 nCPM)
- MCM7: (cell type enhanced, 140.5 nCPM)
- TMPRSS13: (cell type enhanced, 30.3 nCPM)
- PEG3: (cell type enhanced, 13.4 nCPM)
- DNMT3B (DNA methyltransferase 3 beta): (cell type enhanced, 18.4 nCPM)
- CLDN6: (group enriched, 156.7 nCPM)
- DPRX: (cell type enhanced, 1.9 nCPM)
- DLX3: (group enriched, 53.5 nCPM)
- TMC1: (cell type enhanced, 100.8 nCPM)
- LIN28B: (cell type enhanced, 218.7 nCPM)
- POP7: (cell type enhanced, 188.8 nCPM)
- TMED1 (transmembrane p24 trafficking protein 1): (cell type enhanced, 115.5 nCPM)
- GINS2: (cell type enhanced, 60.6 nCPM)
- SLC25A6: (cell type enhanced, 1842.8 nCPM)
- ERAL1: (cell type enhanced, 71.8 nCPM)
- TROAP: (cell type enhanced, 24.6 nCPM)
- JPT2: (cell type enhanced, 171.0 nCPM)
- HMGA1: (cell type enhanced, 1124.5 nCPM)
- FBLN1: (cell type enhanced, 731.1 nCPM)
- EPN3: (cell type enhanced, 44.9 nCPM)
- EIF1AY: (cell type enhanced, 112.6 nCPM)
- EPO: (cell type enhanced, 3.6 nCPM)
- MRPL49: (cell type enhanced, 72.9 nCPM)
- RFK: (cell type enhanced, 238.2 nCPM)
- TRIP6 (thyroid hormone receptor interactor 6): (cell type enhanced, 172.0 nCPM)
- L1TD1 (LINE1 type transposase domain containing 1): (cell type enhanced, 58.9 nCPM)
- C8orf58: (cell type enhanced, 43.9 nCPM)
- SERPINH1: (cell type enhanced, 247.5 nCPM)
- SOWAHD: (cell type enhanced, 11.8 nCPM)
- KRT18: (cell type enhanced, 7756.7 nCPM)
- PJA1: (cell type enhanced, 40.1 nCPM)
- MPP1: (cell type enhanced, 211.1 nCPM)
- CPSF4: (cell type enhanced, 61.1 nCPM)
- NPPB: (group enriched, 72.2 nCPM)
- EXOSC5: (cell type enhanced, 94.0 nCPM)
- ETV7: (cell type enhanced, 23.9 nCPM)
- ZFAT: (cell type enhanced, 166.8 nCPM)
- SHISA5: (cell type enhanced, 345.8 nCPM)
- TAC3: (cell type enhanced, 12.5 nCPM)
- UNG: (cell type enhanced, 84.8 nCPM)
- RBBP7: (cell type enhanced, 398.4 nCPM)
- SNRPC: (cell type enhanced, 278.3 nCPM)
- NMI: (cell type enhanced, 121.7 nCPM)
- MIS18A: (cell type enhanced, 60.8 nCPM)
- XKR8: (cell type enhanced, 35.6 nCPM)
- RPL31: (cell type enhanced, 5411.3 nCPM)
- RRM2: (cell type enhanced, 131.4 nCPM)
- RAN: (cell type enhanced, 1241.5 nCPM)
- TAF6: (cell type enhanced, 69.5 nCPM)
- CDKN1C: (cell type enhanced, 133.7 nCPM)
- PEF1: (cell type enhanced, 181.0 nCPM)
- P4HB: (cell type enhanced, 1116.0 nCPM)
- CENPA: (cell type enhanced, 39.5 nCPM)
- C9orf40: (cell type enhanced, 29.5 nCPM)
- RPS3: (cell type enhanced, 9811.6 nCPM)
- SLC2A3: (cell type enhanced, 434.8 nCPM)
- CDCA3: (cell type enhanced, 52.2 nCPM)
- PLAAT3: (cell type enhanced, 519.2 nCPM)
- MICALL1: (cell type enhanced, 63.1 nCPM)
- ABT1: (cell type enhanced, 116.6 nCPM)
- HNRNPA1: (cell type enhanced, 630.7 nCPM)
- LARGE2 (LARGE xylosyl- and glucuronyltransferase 2): (group enriched, 95.2 nCPM)
- AP1M2 (adaptor related protein complex 1 subunit mu 2): (cell type enhanced, 179.0 nCPM)
- RMI2: (cell type enhanced, 108.9 nCPM)
- TCEAL9: (cell type enhanced, 1072.3 nCPM)
- HMBS: (cell type enhanced, 65.8 nCPM)
- QPRT: (cell type enhanced, 399.7 nCPM)
- CENPM (centromere protein M): (cell type enhanced, 56.2 nCPM)
- FAAP24: (cell type enhanced, 13.0 nCPM)
- EOLA2: (cell type enhanced, 39.8 nCPM)
- LAMB4: (cell type enhanced, 28.5 nCPM)
- MAGEA4: (cell type enhanced, 21.1 nCPM)
- ZDHHC12: (cell type enhanced, 187.7 nCPM)
- MFAP5: (cell type enhanced, 466.2 nCPM)
- APOBEC3B: (cell type enhanced, 2.2 nCPM)
- GJB7: (cell type enhanced, 16.2 nCPM)
- ODAPH (odontogenesis associated phosphoprotein): (cell type enhanced, 7.2 nCPM)
- GRWD1 (glutamate rich WD repeat containing 1): (cell type enhanced, 54.4 nCPM)
- EFHD1: (cell type enhanced, 238.9 nCPM)
- PAGE4: (group enriched, 8434.0 nCPM)
- ADM: (cell type enhanced, 407.1 nCPM)
- ITIH5: (cell type enhanced, 219.7 nCPM)
- MELK: (cell type enhanced, 47.7 nCPM)
- RPS19 (ribosomal protein S19): (cell type enhanced, 10321.5 nCPM)
- MRPL27: (cell type enhanced, 272.6 nCPM)
- SNRPB2: (cell type enhanced, 380.9 nCPM)
- SLC10A3: (cell type enhanced, 63.7 nCPM)
- PDIA6: (cell type enhanced, 727.0 nCPM)
- RBM8A: (cell type enhanced, 205.4 nCPM)
- RPL23A: (cell type enhanced, 6254.0 nCPM)
- MLLT1: (cell type enhanced, 328.0 nCPM)
- BCL2L12: (cell type enhanced, 96.0 nCPM)
- ABHD11: (cell type enhanced, 162.7 nCPM)

Gene class: Elevated expression in Migrating cytotrophoblasts (cell type)
